GO term: trabecular meshwork development
Species: Macaca mulatta
Database: Gene Ontology annotations
Description: The progression of the trabecular meshwork over time, from its formation to the mature structure. The trabecular meshwork is a fenestrated endothelial-like tissue situated at the intersection of the cornea and the iris. The trabecular meshwork provides drainage for the aqueous humor.
Identifier: GO:0002930
Parent terms: is a tissue development; is a animal gross anatomical part developmental process; part of camera-type eye development
Aspect: biological process
Evidence codes: IEA electronic annotation

Genes annotated directly (2):
- CYP1B1 (cytochrome P450 family 1 subfamily B member 1): involved in, IEA
- FOXE3 (forkhead box E3): involved in, IEA
